Organism: Homo sapiens
Source: Enrichr library GWAS Catalog 2025
Set type: genes mapped to variants associated with a trait
Resource: https://www.ebi.ac.uk/gwas

Genes (9):
ACBD4 ARHGAP44 CD200R1 DCBLD1 NXN PCM1 PLXNA4 SLC22A9 SOHLH2

Gene list: ECONOMIC AND POLITICAL PREFERENCES
